# regulation of slow-twitch skeletal muscle fiber contraction

Organism: Macaca mulatta
Source: Gene Ontology annotations
Aspect: biological process
Evidence codes: IEA electronic annotation

Any process that modulates the frequency, rate or extent of slow-twitch skeletal muscle contraction.

Genes annotated directly (2):
- MYH6 (myosin heavy chain 6): involved in, IEA
- STRIT1 (small transmembrane regulator of ion transport 1): involved in, IEA

Identifier: GO:0031449
Synonyms: regulation of slow-twitch skeletal muscle contraction
Parent terms: is a regulation of twitch skeletal muscle contraction
Regulates: regulates slow-twitch skeletal muscle fiber contraction
